Organism: Homo sapiens
Source: DSigDB
Evidence: approved drug, ChEMBL activity

Targets (3):
- KAT2A (lysine acetyltransferase 2A): Potency 14125.4 nM
- VDR (vitamin D receptor): Potency 2818.4 nM
- GMNN (geminin DNA replication inhibitor): Potency 21136.0 nM

Compound: haloprogin
